glycoprotein 6-alpha-L-fucosyltransferase activity
Mus musculus, Gene Ontology annotations

Catalysis of the reaction: N(4)-{N-acetyl-beta-D-glucosaminyl-(1->2)-alpha-D-mannosyl-(1->3)-[N-acetyl-beta-D-glucosaminyl-(1->2)-alpha-D-mannosyl-(1->6)]-beta-D-mannosyl-(1->4)-N-acetyl-beta-D-glucosaminyl-(1->4)-N-acetyl-beta-D-glucosaminyl}-L-asparagine + GDP-L-fucose = N(4)-{N-acetyl-beta-D-glucosaminyl-(1->2)-alpha-D-mannosyl-(1->3)-[N-acetyl-beta-D-glucosaminyl-(1->2)-alpha-D-mannosyl-(1->6)]-beta-D-mannosyl-(1->4)-N-acetyl-beta-D-glucosaminyl-(1->4)-[alpha-L-fucosyl-(1->6)]-N-acetyl-beta-D-glucosaminyl}asparagine + GDP + H+.

Identifier: GO:0008424
Parent terms: is a alpha-(1->6)-fucosyltransferase activity; is a catalytic activity, acting on a glycoprotein
Aspect: molecular function
Evidence codes: IEA electronic annotation; ISO sequence orthology; ISS sequence or structural similarity

Genes annotated directly (1):
- Fut8 (fucosyltransferase 8): enables, IEA; ISS; ISO
